GO term: negative regulation of CD4-positive, alpha-beta T cell differentiation
Species: Homo sapiens
Database: Gene Ontology annotations
Description: Any process that stops, prevents, or reduces the frequency, rate, or extent of CD4-positive, alpha-beta T cell differentiation.
Identifier: GO:0043371
Synonyms: down regulation of CD4-positive, alpha beta T cell differentiation; down-regulation of CD4-positive, alpha beta T cell differentiation; downregulation of CD4-positive, alpha beta T cell differentiation; negative regulation of CD4-positive T-cell differentiation; negative regulation of CD4-positive T-lymphocyte differentiation; negative regulation of CD4-positive, alpha beta T lymphocyte differentiation
Parent terms: is a regulation of CD4-positive, alpha-beta T cell differentiation; is a negative regulation of alpha-beta T cell differentiation; is a negative regulation of CD4-positive, alpha-beta T cell activation
Regulates: negatively regulates CD4-positive, alpha-beta T cell differentiation
Child terms with annotated genes: negative regulation of T-helper cell differentiation (17)
Aspect: biological process
Evidence codes: IDA direct assay; IEA electronic annotation; ISS sequence or structural similarity

Genes annotated directly (4):
- CBFB (core-binding factor subunit beta): involved in, ISS; IEA
- HMGB1 (high mobility group box 1): involved in, IDA PMID:22473704
- RUNX1 (RUNX family transcription factor 1): involved in, ISS
- RUNX3 (RUNX family transcription factor 3): involved in, ISS; IEA

Further genes annotated to more specific terms (17):
ANXA1, ASCL2, CD69, FOXP3, IL2, JAK3, LGALS1, LOXL3, RC3H1, RC3H2, SMAD7, SOCS5, STAT5A, TBX21, TNFSF18, TNFSF4, ZC3H12A
